# vibratory urticaria

Organism: Homo sapiens
Source: Alliance of Genome Resources disease annotations
Evidence codes: IAGP association of genotype and phenotype

A physical urticaria that is characterized by itching, reddish skin and swelling within minutes of local exposure to dermal vibration and that has material basis in heterozygous mutation in the ADGRE2 gene on chromosome 19p13.

Associated genes (1):
- ADGRE2 (adhesion G protein-coupled receptor E2): implicated, IAGP

Identifier: DOID:1554
Synonyms: ADGRE2-RELATED CONDITION; AUTOSOMAL DOMINANT VIBRATORY URTICARIA; VBU; VIBRATORY ANGIOEDEMA
Parent terms: is a physical urticaria; is a angioedema
